GO term: maturation of 5S rRNA
Species: Macaca mulatta
Database: Gene Ontology annotations
Description: Any process involved in the maturation of a precursor 5S ribosomal RNA (rRNA) molecule into a mature 5S rRNA molecule.
Identifier: GO:0000481
Parent terms: is a rRNA processing
Aspect: biological process
Evidence codes: IBA biological aspect of ancestor

Genes annotated directly (1):
- SART1 (spliceosome associated factor 1, recruiter of U4/U6.U5 tri-snRNP): involved in, IBA
